Gene list: parp16
Species: Danio rerio
Database: FishEnrichr library GO Biological Process 2018
Set type: genes annotated to a Gene Ontology biological process

Genes (15):
- art4 (ADP-ribosyltransferase 4 (inactive) (Dombrock blood group))
- b3galt1a (beta-1,3-galactosyltransferase 1a)
- b3galt1b (beta-1,3-galactosyltransferase 1b)
- b3gnt2l (UDP-GlcNAc:betaGal beta-1,3-N-acetylglucosaminyltransferase 2, like)
- b3gnt7l (UDP-GlcNAc:betaGal beta-1,3-N-acetylglucosaminyltransferase 7, like)
- dpagt1 (dolichyl-phosphate N-acetylglucosaminephosphotransferase 1)
- fut8a (fucosyltransferase 8a (alpha (1,6) fucosyltransferase))
- fut8b (fucosyltransferase 8b (alpha (1,6) fucosyltransferase))
- pmm2 (phosphomannomutase 2)
- poglut1 (protein O-glucosyltransferase 1)
- si:ch211-145b13
- si:dkey-175m17
- tmem165 (transmembrane protein 165)
- trappc11 (trafficking protein particle complex subunit 11)
- zgc:85858 (zgc:85858)
